Vinblastine
Homo sapiens, Harmonizome dataset CTD Gene-Chemical Interactions

Link: http://ctdbase.org/detail.go?type=chem&acc=D014747
Set type: chemical
Association: gene-chemical associations by manual literature curation
Measurement: association by literature curation

Genes (212):
CDK2, NDC80, BIRC7, TMEM14A, AOX1, PGRMC1, MAPK9, SORT1, MELK, IL6, MAD2L1, TMEM97, JUN, TFPI2, E2F1, TMEM134, HCLS1, NUDT4, PRKCD, ABLIM1, ZWINT, NDUFB2, GNPTAB, IL13RA2, CCN2,
NFKBIA, DERA, HMMR, ADD3, NDUFC2, LPAR1, TDG, GMNN, EFCAB7, NDUFA7, NCAPH, SUCLA2, ODC1, SERPINB2, SERPINE1, STRN, KIF20A, AURKB, G0S2, ETFB, HMGB1, BIRC3, HMGB2, MMP1, CENPA,
DONSON, COX5A, IL1B, REV3L, DKK3, CASP3, SULT1A1, NDUFC1, EXOSC9, CDK1, PARP1, ITGAL, GTF2I, FANCL, HOMER1, ORC6, RANBP1, RFC5, ERBB2, HADH, SKIC8, CRIPT, DCPS, FASLG, TSPAN13,
CXCL8, NGF, CDKN2C, RRM2, FOSL1, PTTG1, ZFP36L2, SKP2, GSTP1, OSBPL10, OR1I1, TTF2, NDUFA13, IKBKB, RAB11FIP1, TPD52L1, GPR176, TMPO, KIF15, FN1, OAZ1, EMP2, ABCB11, CXCL5, KIF4A,
YWHAQ, NUSAP1, COX6B1, MYC, STC2, FLI1, NSMAF, CDCA8, FKBP1A, PSME4, PSMB1, DFFB, CD40LG, TRMT5, TRIM2, RPA3, DIPK1A, BIRC2, GUSB, MAPK8, GPSM2, HMGN3, MME, KIF11, SNX10,
INHBA, ABCC1, NFATC4, PDHB, ACP1, EPCAM, VEGFC, APOBEC3C, GGCX, LRRC1, MYCBP, LSM7, WSB2, STK26, QRICH1, NCAPG, NQO1, ATP5ME, ABCC2, FAM3C, KIF1B, NR1I2, PRC1, SYDE1, ACOT13,
UQCR10, NDUFS6, PTX3, GTF3A, CCNB2, TOP2A, FEN1, SOD1, KAZN, SUCLG1, NDUFV2, ATP5MF, ABCB1, TMEM156, NDUFA1, LTBP2, COX17, GGCT, ID2, ITGB1BP1, KANK1, LMNB1, DDX23, SHTN1, SLC22A3,
RACGAP1, KPNA2, SRD5A1, ZDHHC11, PIR, NUDT15, SRGN, MOK, NDUFA3, IGF2BP3, DKK1, PLAU, H1-2, TP53, BUB1, MAPKAPK5, IDH2, CCNB1, TBC1D4, AXL, ICAM1, PELO, C5orf15, PTGES3, OR10B1P,
CKAP2, ACAT2, TTK, GTSE1, KIF23, OIP5, CAT, MRPL57, SNRNP25, EREG, SFXN1, CREG1
